positive regulation of cell communication
Rattus norvegicus, Gene Ontology annotations

Any process that increases the frequency, rate or extent of cell communication. Cell communication is the process that mediates interactions between a cell and its surroundings. Encompasses interactions such as signaling or attachment between one cell and another cell, between a cell and an extracellular matrix, or between a cell and any other aspect of its environment.

Identifier: GO:0010647
Parent terms: is a regulation of cell communication; is a positive regulation of cellular process
Regulates: positively regulates cell communication
Child terms with annotated genes: positive regulation of signal transduction (1777); positive regulation of cell communication by electrical coupling (3); positive regulation of cell communication by chemical coupling (2); positive regulation of hormone secretion (202); positive regulation of synaptic transmission (294); positive regulation of transmission of nerve impulse (12); positive regulation of Wnt protein secretion (4)
Aspect: biological process
Further genes annotated only to more specific terms: 2086
Evidence codes: IEA electronic annotation

Genes annotated directly: involved in, IEA (7):
Bmp6, Cartpt, Erbb4, Htr6, Prkd1, Prkd2, Rims1
